# mannokinase activity

Organism: Drosophila melanogaster
Source: Gene Ontology annotations
Aspect: molecular function
Evidence codes: IDA direct assay; IEA electronic annotation; ISS sequence or structural similarity

Catalysis of the reaction: ATP + D-mannose = ADP + D-mannose 6-phosphate.

Genes annotated directly (3):
- Hex-C (Hexokinase C): enables, IDA PMID:6768723; IEA
- Hex-A (Hexokinase A): enables, IDA PMID:6768723
- Hex-t2 (Hexokinase testis 2): enables, ISS; IEA

Identifier: GO:0019158
Parent terms: is a hexokinase activity
